Organism: Homo sapiens
Source: miEAA, TAM Function precursor

microRNAs (3):
hsa-mir-106a, hsa-mir-17, hsa-mir-31

microRNA set: Myoblast Differentiation
